# ferrous iron binding

Organism: Caenorhabditis elegans
Source: Gene Ontology annotations
Aspect: molecular function
Evidence codes: IBA biological aspect of ancestor; IEA electronic annotation; ISS sequence or structural similarity

Binding to a ferrous iron ion, Fe(II).

Genes annotated directly (3):
- haao-1 (3-hydroxyanthranilate 3,4-dioxygenase): enables, IEA
- dph-3 (DPH-type MB domain-containing protein;Diphthamide biosynthesis protein 3): enables, ISS
- cdo-1 (Cysteine dioxygenase 1): enables, IBA; IEA

Genes annotated directly: enables, IBA (7):
alkb-1 egl-9 F02E9.7 frh-1 ftn-1 ftn-2 iscu-1

Identifier: GO:0008198
Parent terms: is a iron ion binding
